Gene set: Isolated focal cortical dysplasia type IIa ORPHA:269001
Species: Homo sapiens
Database: Enrichr library Orphanet Augmented 2021
Set type: genes associated with a disease
Resource: http://www.orphadata.org/

Genes (102):
- CSPG4P10 (chondroitin sulfate proteoglycan 4 pseudogene 10)
- HTT (huntingtin)
- ZMYM3 (zinc finger MYM-type containing 3)
- TNPO2 (transportin 2)
- MYBBP1A (MYB binding protein 1a)
- SMG5 (SMG5 nonsense mediated mRNA decay factor)
- TAOK2 (TAO kinase 2)
- SYMPK (symplekin scaffold protein)
- TMEM94 (transmembrane protein 94)
- CLUH (CLUH binding protein of NUMT mRNA)
- SBF1 (SET binding factor 1)
- CPSF1 (cleavage and polyadenylation specific factor 1)
- SGSM2 (small G protein signaling modulator 2)
- NEURL4 (neuralized E3 ubiquitin protein ligase 4)
- HUWE1 (HECT, UBA and WWE domain containing E3 ubiquitin protein ligase 1)
- HCFC1 (host cell factor C1)
- ANAPC2 (anaphase promoting complex subunit 2)
- MAST2 (microtubule associated serine/threonine kinase 2)
- MED24 (mediator complex subunit 24)
- ANKRD52 (ankyrin repeat domain 52)
- DYNC1H1 (dynein cytoplasmic 1 heavy chain 1)
- PLCG1 (phospholipase C gamma 1)
- AP3D1 (adaptor related protein complex 3 subunit delta 1)
- PRRC2B (proline rich coiled-coil 2B)
- REXO1 (RNA exonuclease 1 homolog)
- CAD (carbamoyl-phosphate synthetase 2, aspartate transcarbamylase, and dihydroorotase)
- ACAP3 (ArfGAP with coiled-coil, ankyrin repeat and PH domains 3)
- KMT2D (lysine methyltransferase 2D)
- SETD1A (SET domain containing 1A, histone lysine methyltransferase)
- SH2B1 (SH2B adaptor protein 1)
- CUL7 (cullin 7)
- SMARCA4 (SWI/SNF related BAF chromatin remodeling complex subunit ATPase 4)
- SNAPC4 (small nuclear RNA activating complex polypeptide 4)
- GTF3C1 (general transcription factor IIIC subunit 1)
- ARHGAP33 (Rho GTPase activating protein 33)
- WIZ (WIZ zinc finger)
- CEP131 (centrosomal protein 131)
- RAI1 (retinoic acid induced 1)
- PCNX3 (pecanex 3)
- CICP14 (capicua transcriptional repressor pseudogene 14)
- ANO8 (anoctamin 8)
- BAG6 (BAG cochaperone 6)
- MED12 (mediator complex subunit 12)
- SEC16A (SEC16 homolog A, endoplasmic reticulum export factor)
- FBXL19 (F-box and leucine rich repeat protein 19)
- IFT140 (intraflagellar transport 140)
- NUMA1 (nuclear mitotic apparatus protein 1)
- MCM3AP (minichromosome maintenance complex component 3 associated protein)
- RPTOR (regulatory associated protein of MTOR complex 1)
- TSC2 (TSC complex subunit 2)
- DCTN1 (dynactin subunit 1)
- CABIN1 (calcineurin binding protein 1)
- RTEL1 (regulator of telomere elongation helicase 1)
- MAPK8IP3 (mitogen-activated protein kinase 8 interacting protein 3)
- KMT2B (lysine methyltransferase 2B)
- EIF4G1 (eukaryotic translation initiation factor 4 gamma 1)
- KDM5C (lysine demethylase 5C)
- SIN3B (SIN3 transcription regulator family member B)
- ZC3H7B (zinc finger CCCH-type containing 7B)
- UBR4 (ubiquitin protein ligase E3 component n-recognin 4)
- PLXNA1 (plexin A1)
- PRRC2A (proline rich coiled-coil 2A)
- GCN1 (GCN1 activator of EIF2AK4)
- EEF2 (eukaryotic translation elongation factor 2)
- MEGF8 (multiple EGF like domains 8)
- EP400 (E1A binding protein p400)
- CIC (capicua transcriptional repressor)
- INTS1 (integrator complex subunit 1)
- SCAF1 (SR-related CTD associated factor 1)
- HERC2 (HECT and RLD domain containing E3 ubiquitin protein ligase 2)
- SCRIB (scribble planar cell polarity protein)
- PRR12 (proline rich 12)
- SCAP (SREBF chaperone)
- ATP13A1 (ATPase 13A1)
- ZNF142 (zinc finger protein 142)
- ZNF512B (zinc finger protein 512B)
- PKD1 (polycystin 1, transient receptor potential channel interacting)
- ABL1 (ABL proto-oncogene 1, non-receptor tyrosine kinase)
- PTPN23 (protein tyrosine phosphatase non-receptor type 23)
- BLTP2 (bridge-like lipid transfer protein family member 2)
- MLLT1 (MLLT1 super elongation complex subunit)
- TRRAP (transformation/transcription domain associated protein)
- NPHP4 (nephrocystin 4)
- LZTR1 (leucine zipper like post translational regulator 1)
- PI4KA (phosphatidylinositol 4-kinase alpha)
- DVL1 (dishevelled segment polarity protein 1)
- LLGL1 (LLGL scribble cell polarity complex component 1)
- PKD1P6 (polycystin 1, transient receptor potential channel interacting pseudogene 6)
- CRAMP1 (cramped chromatin regulator 1)
- FASN (fatty acid synthase)
- SRRM2 (serine/arginine repetitive matrix 2)
- GBF1 (golgi brefeldin A resistant guanine nucleotide exchange factor 1)
- MTOR (mechanistic target of rapamycin kinase)
- MTA1 (metastasis associated 1)
- TMEM201 (transmembrane protein 201)
- EDC4 (enhancer of mRNA decapping 4)
- PRPF8 (pre-mRNA processing factor 8)
- SNRNP200 (small nuclear ribonucleoprotein U5 subunit 200)
- KLC2 (kinesin light chain 2)
- SRCAP (Snf2 related CREBBP activator protein)
- INPPL1 (inositol polyphosphate phosphatase like 1)
- PKD1P1 (polycystin 1, transient receptor potential channel interacting pseudogene 1)
